microRNA set: NONHSAG050842
Species: Homo sapiens
Database: miEAA, NPInter mature

microRNAs (2):
hsa-miR-190a-5p, hsa-miR-409-5p
